AMTN (Homo sapiens): relations recorded in curated interaction databases

AMTN interacts with AZGP1 (BioGRID) [PMID 33961781]; BAG6 (IntAct/BioGRID) [PMID 32296183]; CASP14 (BioGRID) [PMID 33961781]; CDK5RAP3 (IntAct/BioGRID) [PMID 28514442]; CLCC1 (BioGRID) [PMID 33961781]; CYB5R3 (IntAct/BioGRID) [PMID 28514442]; ECM1 (BioGRID) [PMID 33961781]; FAM20A (IntAct) [PMID 25789606]; FAM20C (IntAct) [PMID 25789606]; GINS4 (IntAct/BioGRID) [PMID 28514442]; GSDMA (BioGRID) [PMID 33961781]; IL37 (BioGRID) [PMID 33961781]; LORICRIN (BioGRID) [PMID 33961781]; LRRC40 (IntAct/BioGRID) [PMID 28514442, 33961781]; NARS1 (IntAct/BioGRID) [PMID 28514442]; NCCRP1 (BioGRID) [PMID 33961781]; PPID (IntAct/BioGRID) [PMID 28514442, 33961781]; PTPN1 (IntAct/BioGRID) [PMID 28514442]; RABL6 (IntAct/BioGRID) [PMID 28514442]; RNASE7 (BioGRID) [PMID 33961781]; SEC24D (IntAct/BioGRID) [PMID 28514442]; SERPINB7 (BioGRID) [PMID 33961781]; SERPINB8 (BioGRID) [PMID 33961781]; SERPINF1 (BioGRID) [PMID 33961781]; TGM1 (BioGRID) [PMID 33961781].
AMTN interacts with TGM3 (BioGRID) [PMID 33961781].